CS640
Homo sapiens, Probes & Drugs

Targets (11):
- PIP5K1C (phosphatidylinositol-4-phosphate 5-kinase type 1 gamma): biochemical pActivity 4.96
- MAP2K5 (mitogen-activated protein kinase kinase 5): biochemical pActivity 7.6
- CAMK1G (calcium/calmodulin dependent protein kinase IG): biochemical pActivity 9.0; cellular pActivity 7.61
- MAP3K11 (mitogen-activated protein kinase kinase kinase 11): biochemical pActivity 5.56
- CAMK1 (calcium/calmodulin dependent protein kinase I): biochemical pActivity 9.0; cellular pActivity 7.96
- RIPK4 (receptor interacting serine/threonine kinase 4): biochemical pActivity 5.25
- CAMK1D (calcium/calmodulin dependent protein kinase ID): inhibitor; biochemical pActivity 8.1; cellular pActivity 7.75
- PNCK (pregnancy up-regulated nonubiquitous CaM kinase): biochemical pActivity 8.52
- KCNH2 (potassium voltage-gated channel subfamily H member 2): biochemical pActivity 5.43
- CYP2C19 (cytochrome P450 family 2 subfamily C member 19): biochemical pActivity 5.0
- CYP2C9 (cytochrome P450 family 2 subfamily C member 9): biochemical pActivity 5.22
